Organism: Homo sapiens
Source: TFLink, small-scale evidence

Targets (22):
- APP (amyloid beta precursor protein): chromatin immunoprecipitation assay, electrophoretic mobility shift assay, inferred by curator [GTRD, HTRI, TRRUST]; PMID 29087512, 22900683, 8015372, 27924024
- BCL2 (BCL2 apoptosis regulator): chromatin immunoprecipitation assay, inferred by curator [GTRD, ReMap, TRRUST]; PMID 11313951, 29087512, 29126285, 27924024
- BDKRB1 (bradykinin receptor B1): chromatin immunoprecipitation assay, inferred by curator [GTRD, TRRUST]; PMID 27924024, 29087512, 15705059
- CCNB1 (cyclin B1): chromatin immunoprecipitation assay, inferred by curator [GTRD, ReMap, TRRUST]; PMID 17098936, 29087512, 29126285, 27924024
- CDKN1A (cyclin dependent kinase inhibitor 1A): chromatin immunoprecipitation assay, inferred by curator [GTRD, PAZAR, ReMap, TRRUST]; PMID 29126285, 17996705, 18971253, 27924024, 29087512
- CRP (C-reactive protein): inferred by curator [TRRUST]; PMID 29087512, 18684932
- E2F1 (E2F transcription factor 1): chromatin immunoprecipitation assay, inferred by curator [GTRD, ReMap, TRRUST]; PMID 9400991, 29087512, 29126285, 27924024
- ELK1 (ETS transcription factor ELK1): chromatin immunoprecipitation assay, inferred by curator [FANTOM4_via_DoRothEA, GTRD, ReMap]; PMID 9880555, 29126285, 20211142, 19687146, 27924024, 17074809
- FN1 (fibronectin 1): chromatin immunoprecipitation assay, electrophoretic mobility shift assay, inferred by curator [GTRD, HTRI, IntAct_via_DoRothEA, ORegAnno, PAZAR, ReMap]; PMID 8803927, 29126285, 24234451, 17884155, 26578589, 18971253 and 2 more
- FOS (Fos proto-oncogene, AP-1 transcription factor subunit): chromatin immunoprecipitation assay, inferred by curator [GTRD, ReMap, TRRUST]; PMID 15767669, 29087512, 29126285, 27924024
- FUS (FUS DNA/RNA binding protein): chromatin immunoprecipitation assay, inferred by curator [GTRD, ReMap, TRRUST]; PMID 19841068, 29087512, 29126285, 27924024
- HMGCR (3-hydroxy-3-methylglutaryl-CoA reductase): chromatin immunoprecipitation assay, inferred by curator [GTRD, IntAct_via_DoRothEA, ReMap]; PMID 27924024, 29126285, 17884155, 24234451
- HSPA1A (heat shock protein family A (Hsp70) member 1A): chromatin immunoprecipitation assay, inferred by curator [GTRD, IntAct_via_DoRothEA, ReMap]; PMID 29126285, 27924024, 24234451, 21729782
- IGFBP4 (insulin like growth factor binding protein 4): chromatin immunoprecipitation assay, inferred by curator [GTRD, ReMap, TRRUST]; PMID 11058964, 29087512, 29126285, 27924024
- IL6 (interleukin 6): chromatin immunoprecipitation assay, inferred by curator [GTRD, TRRUST]; PMID 27924024, 29087512, 9209275
- LIN28B (lin-28 RNA binding posttranscriptional regulator B): chromatin immunoprecipitation assay, inferred by curator [GTRD, ReMap, TRRUST]; PMID 29087512, 29126285, 27924024, 23494474
- MYC (MYC proto-oncogene, bHLH transcription factor): chromatin immunoprecipitation assay, inferred by curator [FANTOM4_via_DoRothEA, GTRD, IntAct_via_DoRothEA, ReMap, TRRUST]; PMID 7880838, 29126285, 24234451, 21729782, 20211142, 27924024 and 2 more
- NF1 (neurofibromin 1): chromatin immunoprecipitation assay, inferred by curator [GTRD, ReMap, TRRUST]; PMID 15767669, 29087512, 29126285, 27924024
- PPBP (pro-platelet basic protein): inferred by curator [TRRUST]; PMID 29087512, 7958954
- RPL31 (ribosomal protein L31): chromatin immunoprecipitation assay, inferred by curator [GTRD, IntAct_via_DoRothEA]; PMID 27924024, 17884155, 24234451
- RPL34 (ribosomal protein L34): chromatin immunoprecipitation assay, inferred by curator [GTRD, IntAct_via_DoRothEA, ReMap]; PMID 27924024, 29126285, 17884155, 24234451
- RPS10 (ribosomal protein S10): chromatin immunoprecipitation assay, inferred by curator [GTRD, IntAct_via_DoRothEA, ReMap]; PMID 27924024, 29126285, 17884155, 24234451

Transcription factor: TBP (TATA-box binding protein)
